SP 100030
Homo sapiens, Probes & Drugs

Targets (7):
- ATF1 (activating transcription factor 1): cellular pActivity 7.3
- JUN (Jun proto-oncogene, AP-1 transcription factor subunit): cellular pActivity 7.3
- NFKB1 (nuclear factor kappa B subunit 1): cellular pActivity 7.3
- NFKB2 (nuclear factor kappa B subunit 2): cellular pActivity 7.3
- RELA (RELA proto-oncogene, NF-kB subunit): cellular pActivity 7.3
- REP: biochemical pActivity 4.54
- XPO1 (exportin 1): cellular pActivity 6.97
